KE97 HAEMATOPOIETIC AND LYMPHOID TISSUE
Homo sapiens, Enrichr library Cancer Cell Line Encyclopedia

Set type: genes highly expressed in a cancer cell line relative to other lines
Resource: https://portals.broadinstitute.org/ccle/home

Genes (269):
AACSP1, ABCA6, ABCD2, ACY3, ADAM30, AGBL3, AICDA, AK7, ALOX5AP, ANGPTL6, ANKRD34C, ANKRD53, APOBEC4, AQP2, ARMH3, BFSP2, BLK, BTLA, BTNL9, C12orf42, C21orf91-OT1, C6orf58, C9orf57, CACNB4, CARINH,
CCDC54, CCL4, CCL5, CCR7, CD19, CD27, CD300A, CD80, CDKL5, CETN1, CFAP54, CFAP70, CFHR5, CHI3L2, CHIA, CHRNA6, CLIC6, CMKLR1, CNBD2, COL20A1, COL22A1, CPNE5, CR2, CST9, CTNNA2,
CTRC, CXorf58, CYSLTR1, DCST2, DDX53, DGCR5, DMBX1, DNAI2, DNASE1L3, EBI3, EMID1, ENTPD1, EPHB1, ERC2, FAM135B, FAM30A, FCER2, FCGR2B, FCRLA, FGD2, FGR, FHAD1, FHL5, FLACC1, FRMPD3,
FSD1L, GABRB2, GAL3ST2, GARIN6, GAS2, GCSAM, GK2, GPATCH11, GPM6A, GPR15, GPR174, GPR183, GPR63, GPR65, GRAP2, H2BC14, H4C4, HAAO, HCG22, HEATR9, HLA-DQA1, HLA-DRB6, HMX2, HOXD12, HUS1B,
HVCN1, IFNA10, IGHV1-46, IGLL3P, IGSF6, IKZF2, IL21R, IL23R, IL2RB, IL4I1, IL7, ITGB7, IZUMO2, KCNJ2-AS1, LAMP5, LCAT, LELP1, LILRB1, LINC00158, LINC00305, LINC00307, LINC02909, LINC02912, LOC100129476, LOC100131496,
LOC100144597, LOC100505606, LOC100505658, LOC100505835, LOC100506128, LOC100506397, LOC100506457, LOC100506459, LOC100506502, LOC100506733, LOC100506853, LOC100507114, LOC100507160, LOC100507162, LOC100507221, LOC100507330, LOC100507575, LOC100507579, LOC100507616, LOC100652787, LOC152024, LOC283089, LOC285286, LOC285401, LOC286083,
LOC286370, LOC390940, LOC400958, LOC619207, LOC645188, LOC645355, LOC648691, LRTM3, LTA, LY86, LY9, LYLDT1, MAGEB3, MAGEE2, MBD2, MIR4500HG, MMP20, MNDA, MS4A1, MS4A6E, MS4A7, MSL3, MYO3B, NAPSB, NCF4,
NEUROG2, NLRP11, NLRP4, NSMCE3, NXPH1, OFCC1, OR2L2, OR7C1, OTOGL, OTP, OXER1, P2RY10, PARM1, PBX4, PEX2, PEX5L-AS2, PIK3R5, PILRA, PKHD1L1, PLEK, PLEKHG7, PNOC, POPDC2, PRR30, PRRG3,
PSMA8, PTAFR, PUS10, PWRN2, RDH8, RHEBL1, RNF126P1, SCARNA2, SCN10A, SCN2B, SELL, SEPTIN4, SERPINB10, SKAP1, SLAMF1, SLAMF6, SLAMF7, SLC6A4, SLCO5A1, SMCO1, SMIM21, SNORA64, SNORA68, SNORA74A, SP140,
SP7, SPMAP1, SPMIP2, SSTR2, ST8SIA1, STAG3, STK31, SUSD3, TAS2R14, TAS2R41, TEX56P, TEX9, TGM5, TLR1, TLR10, TLR7, TMCO2, TNFRSF13B, TNFRSF13C, TNFRSF17, TNFRSF8, TNFSF14, TNP2, TRAC, TRAF1,
TRAF3IP3, TRAV13-1, TRAV39, TRDV3, TTN, TTTY12, TULP2, UBE2U, UBQLN3, UGT2B17, UNC13C, UPB1, WDFY4, WDR17, WFDC8, XK, ZBTB32, ZFAT, ZNF836
